GO term: phosphofructokinase activity
Species: Homo sapiens
Database: Gene Ontology annotations
Description: Catalysis of the transfer of a phosphate group, usually from ATP, to a phosphofructose substrate molecule.
Identifier: GO:0008443
Parent terms: is a phosphotransferase activity, alcohol group as acceptor; is a carbohydrate kinase activity
Child terms with annotated genes: 6-phosphofructokinase activity (3); 6-phosphofructo-2-kinase activity (4)
Aspect: molecular function
Evidence codes: IEA electronic annotation

Genes annotated directly (1):
- PFKM (phosphofructokinase, muscle): enables, IEA

Further genes annotated to more specific terms (6):
- PFKFB1 (6-phosphofructo-2-kinase/fructose-2,6-biphosphatase 1)
- PFKFB2 (6-phosphofructo-2-kinase/fructose-2,6-biphosphatase 2)
- PFKFB3 (6-phosphofructo-2-kinase/fructose-2,6-biphosphatase 3)
- PFKFB4 (6-phosphofructo-2-kinase/fructose-2,6-biphosphatase 4)
- PFKL (phosphofructokinase, liver type)
- PFKP (phosphofructokinase, platelet)
